Organism: Homo sapiens
Source: Enrichr library BioPlex 2017
Set type: proteins that physically interact with the named protein or belong to its complex
Resource: http://bioplex.hms.harvard.edu/

Genes (10):
BSG, CCL5, DKKL1, FAM174A, FAS, GLMP, GPD1, ISLR, LAMP2, TGOLN2

Set: GPD1L
